Gene set: PMC3573729-nl3042917 Si 005.xlsx-OWY Overlap With ANOVA-ORKIN STAT3 STAT3
Species: Homo sapiens
Database: Enrichr library Rummagene transcription factors
Study: PMC3573729
Set type: gene sets mined from supplementary tables of open-access papers
Resource: https://rummagene.com/

Genes (16):
ZNF526, PNPLA1, ZDHHC6, MLLT6, SEC63, CYP51A1, BCAT2, SMAD7, ELMOD2, ZBTB45, CORO1C, TAF1C, MACROH2A1, LGALS3, RRS1, FBXO36
